Organism: Homo sapiens
Source: Enrichr library Orphanet Augmented 2021
Set type: genes associated with a disease
Resource: http://www.orphadata.org/

Genes (102):
- ABI3BP (ABI family member 3 binding protein)
- AC013461
- ACTA2 (actin alpha 2, smooth muscle)
- ADAM33 (ADAM metallopeptidase domain 33)
- ADAMTS5 (ADAM metallopeptidase with thrombospondin type 1 motif 5)
- ADH1B (alcohol dehydrogenase 1B (class I), beta polypeptide)
- ADIRF (adipogenesis regulatory factor)
- ANGPTL5 (angiopoietin like 5)
- ARHGAP10 (Rho GTPase activating protein 10)
- ASPN (asporin)
- C1QTNF7 (C1q and TNF related 7)
- C1R (complement C1r)
- C1S (complement C1s)
- CASQ2 (calsequestrin 2)
- CCDC80 (coiled-coil domain containing 80)
- CCL2 (C-C motif chemokine ligand 2)
- CCN5 (cellular communication network factor 5)
- CILP (cartilage intermediate layer protein)
- CLEC3B (C-type lectin domain family 3 member B)
- COL15A1 (collagen type XV alpha 1 chain)
- COL3A1 (collagen type III alpha 1 chain)
- COL6A3 (collagen type VI alpha 3 chain)
- COL8A2 (collagen type VIII alpha 2 chain)
- COPZ2 (coat protein complex I subunit zeta 2)
- COX7A1 (cytochrome c oxidase subunit 7A1)
- CRISPLD2 (cysteine rich secretory protein LCCL domain containing 2)
- CTSK (cathepsin K)
- CXCL12 (C-X-C motif chemokine ligand 12)
- CYBRD1 (cytochrome b reductase 1)
- CYP1B1 (cytochrome P450 family 1 subfamily B member 1)
- DAB2 (DAB adaptor protein 2)
- DCN (decorin)
- DES (desmin)
- DPT (dermatopontin)
- ECM2 (extracellular matrix protein 2)
- EMP1 (epithelial membrane protein 1)
- EPAS1 (endothelial PAS domain protein 1)
- FABP4 (fatty acid binding protein 4)
- FAP (fibroblast activation protein alpha)
- FBLN2 (fibulin 2)
- FBLN5 (fibulin 5)
- FGF10 (fibroblast growth factor 10)
- FGF7 (fibroblast growth factor 7)
- FHL5 (four and a half LIM domains 5)
- FMO2 (flavin containing dimethylaniline monoxygenase 2)
- FMOD (fibromodulin)
- FNDC1 (fibronectin type III domain containing 1)
- GPNMB (glycoprotein nmb)
- GPX3 (glutathione peroxidase 3)
- GSN (gelsolin)
- HSD11B1 (hydroxysteroid 11-beta dehydrogenase 1)
- HSPB2 (heat shock protein family B (small) member 2)
- HSPB6 (heat shock protein family B (small) member 6)
- HSPB7 (heat shock protein family B (small) member 7)
- HTRA3 (HtrA serine peptidase 3)
- IGFBP7 (insulin like growth factor binding protein 7)
- IL1R1 (interleukin 1 receptor type 1)
- ISLR (immunoglobulin superfamily containing leucine rich repeat)
- ITGBL1 (integrin subunit beta like 1)
- LAMA2 (laminin subunit alpha 2)
- LMOD1 (leiomodin 1)
- LPAR1 (lysophosphatidic acid receptor 1)
- LRRC32 (leucine rich repeat containing 32)
- LTBP2 (latent transforming growth factor beta binding protein 2)
- LUM (lumican)
- MEDAG (mesenteric estrogen dependent adipogenesis)
- MEOX2 (mesenchyme homeobox 2)
- MFAP5 (microfibril associated protein 5)
- MGP (matrix Gla protein)
- MMP19 (matrix metallopeptidase 19)
- MRGPRF (MAS related GPR family member F)
- MYOC (myocilin)
- MYOF (myoferlin)
- NPR3 (natriuretic peptide receptor 3)
- NRP1 (neuropilin 1)
- OLFML1 (olfactomedin like 1)
- OLFML2B (olfactomedin like 2B)
- OMD (osteomodulin)
- PDGFRB (platelet derived growth factor receptor beta)
- PDK4 (pyruvate dehydrogenase kinase 4)
- PID1 (phosphotyrosine interaction domain containing 1)
- PLAC9 (placenta associated 9)
- PODN (podocan)
- PRELP (proline and arginine rich end leucine rich repeat protein)
- PRRX1 (paired related homeobox 1)
- REM1 (RRAD and GEM like GTPase 1)
- RIN2 (Ras and Rab interactor 2)
- SCARA5 (scavenger receptor class A member 5)
- SEMA3C (semaphorin 3C)
- SERPING1 (serpin family G member 1)
- SFRP4 (secreted frizzled related protein 4)
- SGCA (sarcoglycan alpha)
- SGCG (sarcoglycan gamma)
- SSPN (sarcospan)
- SVEP1 (sushi, von Willebrand factor type A, EGF and pentraxin domain containing 1)
- SYNPO2 (synaptopodin 2)
- TGFBI (transforming growth factor beta induced)
- THBD (thrombomodulin)
- TNFAIP6 (TNF alpha induced protein 6)
- TNS1 (tensin 1)
- TNXB (tenascin XB)
- VIT (vitrin)

Gene list: Juvenile glaucoma ORPHA:98977
